Catalase family (CAT)
Homo sapiens, HGNC gene groups

Catalases are heme-containing anti-oxidative enzymes. Although classed as peroxidases by the enzyme commission they are distinct from other heme peroxidases. Both use H2O2 as an oxidant as a first step; however, catalases specifically oxidize H2O2 in the next step, thereby generating two molecules of water and oxygen by consuming two molecules of H2O2, while peroxidases oxidize other organic and inorganic substrates. Catalases have a distinct fold and evolutionary origin from the animal heme peroxidase family. There is only one catalase gene in the human genome. References: PMID:25152049.

Identifier: HGNC group 3578

Members (1):
- CAT (catalase)
